Organism: Homo sapiens
Source: Enrichr library Rare Diseases AutoRIF Gene Lists
Set type: genes associated with a disease
Resource: https://amp.pharm.mssm.edu/geneshot/

Genes (61):
- ACE (angiotensin I converting enzyme)
- ACTB (actin beta)
- ACTL6A (actin like 6A)
- ADAMTS6 (ADAM metallopeptidase with thrombospondin type 1 motif 6)
- ADNP (activity dependent neuroprotector homeobox)
- ANKRD11 (ankyrin repeat domain 11)
- ARC (activity regulated cytoskeleton associated protein)
- ARID1A (AT-rich interaction domain 1A)
- ARID1B (AT-rich interaction domain 1B)
- ARID2 (AT-rich interaction domain 2)
- ATM (ATM serine/threonine kinase)
- ATR (ATR checkpoint kinase)
- BANF1 (barrier to autointegration nuclear assembly factor 1)
- BOK (BCL2 family apoptosis regulator BOK)
- CD4 (CD4 molecule)
- CHD4 (chromodomain helicase DNA binding protein 4)
- CPED1 (cadherin like and PC-esterase domain containing 1)
- CREBBP (CREB binding lysine acetyltransferase)
- DICER1 (dicer 1, ribonuclease III)
- DLX1 (distal-less homeobox 1)
- DPF2 (double PHD fingers 2)
- EP300 (EP300 lysine acetyltransferase)
- EZH2 (enhancer of zeste 2 polycomb repressive complex 2 subunit)
- FAM3C (FAM3 metabolism regulating signaling molecule C)
- FBXO28 (F-box protein 28)
- FOS (Fos proto-oncogene, AP-1 transcription factor subunit)
- GHRH (growth hormone releasing hormone)
- GPI (glucose-6-phosphate isomerase)
- GRIN2A (glutamate ionotropic receptor NMDA type subunit 2A)
- HDAC1 (histone deacetylase 1)
- IGF1 (insulin like growth factor 1)
- KDM3B (lysine demethylase 3B)
- KMT2A (lysine methyltransferase 2A)
- MARCO (macrophage receptor with collagenous structure)
- NF1 (neurofibromin 1)
- NF2 (NF2, moesin-ezrin-radixin like (MERLIN) tumor suppressor)
- NIPBL (NIPBL cohesin loading factor)
- PAX6 (paired box 6)
- PHF6 (PHD finger protein 6)
- PLXNA2 (plexin A2)
- SETD5 (SET domain containing 5)
- SHANK3 (SH3 and multiple ankyrin repeat domains 3)
- SMARCA1 (SNF2 related chromatin remodeling ATPase 1)
- SMARCA2 (SWI/SNF related BAF chromatin remodeling complex subunit ATPase 2)
- SMARCA4 (SWI/SNF related BAF chromatin remodeling complex subunit ATPase 4)
- SMARCB1 (SWI/SNF related BAF chromatin remodeling complex subunit B1)
- SMARCC2 (SWI/SNF related BAF chromatin remodeling complex subunit C2)
- SMARCE1 (SWI/SNF related BAF chromatin remodeling complex subunit E1)
- SNRK (SNF related kinase)
- SOX10 (SRY-box transcription factor 10)
- SOX11 (SRY-box transcription factor 11)
- SOX12 (SRY-box transcription factor 12)
- SOX4 (SRY-box transcription factor 4)
- SOX9 (SRY-box transcription factor 9)
- STAT3 (signal transducer and activator of transcription 3)
- TBC1D24 (TBC1 domain family member 24)
- TP53 (tumor protein p53)
- TRIO (trio Rho guanine nucleotide exchange factor)
- TYK2 (tyrosine kinase 2)
- UBE3B (ubiquitin protein ligase E3B)
- WNT16 (Wnt family member 16)

Gene list: Coffin-Siris syndrome
